Organism: Homo sapiens
Source: ChEA3 tissue library, other lower GI
Content: genes co-expressed with the factor in samples of this tissue

Co-expressed genes (300):
SPOCK3 RP3-422G23.4 CACNA1E ATP8A1 FLRT3 TFEC NELL2 OR2AT4 OLFM3 SCGN TRIM63 CUBN NCAPD2P1 MUC17 STMN2 SYT4 BMP5 PRKG2 EGF PAH RP1-232L24.4 NLRP14 SLC7A7 TCEA1P3 BEND4
IGF2BP3 TAGLN3 ARSDP1 UGT3A1 MYOM3 NOL4 NIPAL1 PIRT ELAVL4 THRB ENC1 CPVL RRAGD CILK1 FAM8A4P PDE3A SULT1C2 FSTL5 ABCB11 AFM SPANXN3 NSG2 GALC REEP1 ACTL6B
OR2AT2P GNS NFATC2 RET AGXT2 HMX2 FMO1 MYO7A ST6GAL1 NEDD4L TENM1 FNDC9 RTN1 SPANXN2 HNF4A PLP1 SCPEP1 RARRES1 GAB1 EPHX2 GAP43 MST1L GLS PNMA3 RPL21P50
ALDH18A1 RP11-466H18.1 PLAGL2 AGT DUSP16 MAF POF1B SMLR1 TMT1B CLDN2 UGT3A2 OR52P2P RAB3C VSTM2B CAMK4 HEPH ANK2 SLC18A1 CAMKV CHRNA3 ZNF354B CPS1 C3orf22 ISX RP1-232L24.5
NEUROD1 PRR5L ACVR1C MUC13 UNC5CL CPLX2 RP11-407N17.3 KLHL13 MYBPHL SLC5A12 DAB1 GCNT1 NKX1-2 PIEZO2 KEL ERBB3 SLC19A3 RIMS3 LGALS2 SOFU1 GNPDA1 GATA6 RAB3D PHOX2B RP3-407E4.3
ZNF189 BTNL3 GALNT1 RAB29 SCG2 NELL1 SLCO4C1 IGF2BP1 PCSK1 PKLR NET1 AMACR SPTA1 NGB DENND5B ATP6V1B2 NCOA1 MAB21L1 EML4 OR51R1P MTSS1 SHISA3 ANGPTL3 POFUT1 TMEM45B
NEO1 ABCC2 LTA4H ANXA13 BMP2K APOB P2RX1 GPC6 ATP8B1 IGSF3 STMN4 CLIC5 SLC5A7 VIL1 MAPKAPK3 GIPC2 UGT8 AHSP CASK UPK3A ADD3 MAMDC4 CELF3 USH1C FAT1
LRATD1 DSP F2RL1 RP1-172B20.6 IL22RA1 GALNT5 TRIM24 RNF128 NOBOX OSBP2 APOA1 MACIR STX3 PLCE1 DACH1 SOAT2 FBXO2 DSCAM MELTF SLC35D1 TMEM38B OAT NCR3LG1 RP11-379I19.2 RP11-570P14.1
PLEKHA6 FTMT VIP SLC17A5 SH3BGRL2 CYP2W1 SSX2IP LPGAT1 MEP1A CNTNAP5 KBTBD11 TTYH2 BTNL8 CCDC198 TRIM21 CRKL HIF3A RMND5A KIF5C GPR143YP MST1 SORL1 MYT1 CCDC68 PAG1
TRIM71 RP11-95P9.1 LY75-CD302 AC104389.1 NR5A2 PPIP5K1 HHIP ANKS4B TJP2 KRT25 KLHL23 TEK VPS35 CLCN5 SNRPEP2 STAB2 RLBP1 TDP2 NOL4L EEIG2 MB21D2 RP11-572P18.1 TSPAN6 NEU1 TSPAN3
SPTBN1 PTK2B EDA SLC2A2 SERPINA1 CHRM3 RPL31P20 RP11-460B17.1 ATP9A BMP3 GOLT1A XPNPEP2 FGFR3 MRPS21P1 C1orf116 CGN RP1-241P17.4 FOXA1 SUCLG2 RALB PPARA RPS6KA3 SLC6A20 CTNNB1 PLA2G12B
DDC LRP2 HLA-DQA2 MAGI3 CIB2 SLITRK4 C6 SRY CTD-2377D24.2 LRPPRC RAVER2 IGSF9 TMEM164 MAPK13 A1CF SIRPAP1 IL40 VAV3 RP11-84C10.1 SNRPCP14 GLCE CEBPG PLOD2 NRSN1 LRTM2

Transcription factor: NEUROD6 (neuronal differentiation 6)
